microRNA set: Ectodermal cell
Species: Homo sapiens
Database: miEAA, Published cell specific mature

microRNAs (6):
- hsa-miR-33a-5p
- hsa-miR-5579-3p
- hsa-miR-4760-5p
- hsa-miR-3662
- hsa-miR-34c-5p
- hsa-miR-130a-3p
